# SPIB (Spi-B transcription factor) (part 2 of 2)

Organism: Homo sapiens
Source: UniBind robust binding sites
Method: ChIP-seq peaks with a well-placed motif match, within 1000 bases of a transcription start site; from most of the collection's experiments

Genes with a site, most supported first, continued:
RINL, MIR4530, PLEKHG2, ENSG00000269588, MIR6719, ZNF780B, ZNF780A, AC005614.1, ENSG00000269749, RAB4B, ENSG00000171570, TMEM91, EXOSC5, BCKDHA, RPS19, CD79A, ERFL, ZNF574, ENSG00000289115, POU2F2, ENSG00000254887, MIR4323, ERF, ENSG00000268643, ENSG00000213904,
LIPE, PHLDB3, SMG9, ZNF45, ZNF224, ZNF226, AC138470.2, ZNF227, ZNF235, ZNF180, BCL3, TOMM40, ENSG00000267282, APOC2, CLPTM1, RNU6-611P, AC005757.1, PPP1R13L, POLR1G, VASP, OPA3, EML2-AS1, EML2, GIPR, QPCTL,
SNRPD2, FBXO46, SYMPK, IGFL4, IGFL3, PPP5D1P, CALM3, PRKD2, SLC1A5, AC008622.2, AP2S1, ZC3H4, C5AR2, MEIS3, ENSG00000269321, CARD8, CARD8-AS1, ODAD1, EMP3, LMTK3, SPHK2, RPL18, AC022154.1, DBP, SEC1P,
CA11, PPP1R15A, NUCB1, CD37, TEAD2, KASH5, LOC101928295, RPS11, PRRG2, NOSIP, PRR12, PRMT1, AP2A1, MED25, TBC1D17, AKT1S1, IL4I1, KCNC3, NAPSB, POLD1, ENSG00000142539, SPIB, MYBPC2, KLKP1, ENSG00000267990,
SIGLECL1, ENSG00000267905, NKG7, ENSG00000268889, SIGLEC10, SIGLEC6, ENSG00000268267, ZNF175, ENSG00000289967, RPL9P33, SIGLEC5, FPR1, PPP2R1A, ZNF766, ZNF611, PPP1R12C, AC010327.8, TNNI3, PPP6R1, HSPBP1, BRSK1, RPL28, UBE2S, NAT14, FIZ1,
ZNF524, ZNF865, AC008735.4, ZNF580, U2AF2, EPN1, AC008735.2, ZNF787, ZSCAN5A, ZSCAN5A-AS1, ENSG00000266907, ENSG00000268847, ZNF460, ZNF460-AS1, ZNF773, ERVK3-1, ENSG00000252211, RPS5, MIR4754, SLC27A5, MZF1, RPL23AP79, TMEM18, EIPR1, TRAPPC12,
U91324.1, ENSG00000236790, AC092617.1, ENSG00000236008, ENSG00000225642, HPCAL1, LOC101929691, ODC1, ENSG00000257135, GREB1, MIR3681HG, AC010745.4, RN7SKP168, MSGN1, AC130814.1, LINC00954, TTC32, ENSG00000271991, LOC100507562, LOC107985792, UBXN2A, ENSG00000232963, CENPO, PTRHD1, AC013267.2,
ENSG00000289567, ENSG00000224220, ASXL2, EMILIN1, PREB, MPV17, ZNF513, PPM1G, ZNF512, ENSG00000259080, CCDC121, GPN1, FOSL2, ENSG00000242915, WDR43, PCARE, LOC124907748, ENSG00000288553, ENSG00000213620, MEMO1, SLC30A6, SLC30A6-DT, NLRC4, LINC00486, ENSG00000228262,
NDUFAF7, CEBPZ, LINC03063, ENSG00000290100, CYP1B1-AS1, AC016995.1, GALM, TTC39DP, GEMIN6, MAP4K3, MAP4K3-DT, LINC02898, EML4, EML4-AS1, HAAO, ENSG00000288886, ENSG00000286796, ZFP36L2, ENSG00000252804, LINC02583, RHOQ, ATP6V1E2, CRIPT, PIGF, TTC7A,
AC073283.2, MSH6, FBXO11, LOC100506235, FOXN2, LOC105374593, LOC101927089, ENSG00000224344, LOC105369165, ACYP2, ENSG00000289065, ENSG00000289627, RTN4, ENSG00000290071, RPS27A, CLHC1, CFAP36, PPP4R3B, PPP4R3B-DT, ENSG00000228590, BCL11A, REL, REL-DT, XPO1, LOC100422418,
RPS29P10, LOC107985767, ENSG00000289855, ENSG00000242735, EHBP1, MDH1, WDPCP, VPS54, LINC00309, LINC01805, AFTPH, ENSG00000260101, MIR4434, ENSG00000288986, LINC02576, ACTR2, ENSG00000273763, SPRED2, LOC105369167, VTRNA2-2P, LINC03050, LOC101927661, ETAA1, LINC01829, C1D,
PPP3R1, PPP3R1-AS1, AC017083.1, PLEK, ENSG00000203395, APLF, FBXO48, ARHGAP25, NFU1, ANXA4, PCBP1-AS1, C2orf42, ENSG00000235289, TGFA, ANKRD53, AC007881.2, NAGK, AC007881.3, CCT7, FBXO41, ENSG00000271536, DGUOK, ENSG00000257800, MTHFD2, AC073263.2,
MRPL53, DQX1, ENSG00000233872, MRPL19, ENSG00000200488, ENSG00000290085, KCMF1, TGOLN2, ENSG00000290110, CAPG, MAT2A, PARTICL, VAMP8, CHMP3, KRCC1, IGKC, AC008268.1, DUSP2, AC012307.1, TMEM127, CIAO1, ITPRIPL1, ARID5A, KANSL3, LMAN2L,
TMEM131, TSGA10, AC079447.1, AC018690.1, AFF3, ENSG00000270699, ENSG00000230140, TBC1D8-AS1, LOC107985789, IL1R2, SLC67A2, TMEM182, ENSG00000277527, AC108868.1, GCC2, LIMS1, BCL2L11, AC017002.6, ANAPC1, FBLN7, ENSG00000278962, ZC3H8, TTL, CHCHD5, IL1B,
AMANZI, PSD4, SLC35F5, ACTR3, AC110769.2, ACTR3-AS1, PTPN4, RALB, LINC01823, LOC105373593, GYPC, MAP3K2, IWS1, UGGT1, ENSG00000289982, PTPN18, MGAT5, DARS1-AS1, KYNU, AC092652.2, ZEB2, ZEB2-AS1, ENSG00000275372, TEX41, ENSG00000276706,
ORC4, MBD5, ARL5A, NR4A2, GPD2, UPP2, ACVR1, BAZ2B, BAZ2B-AS1, MARCHF7, AC009961.1, CD302, AC009961.4, LY75, LY75-CD302, TANK, DPP4, IFIH1, GCA, TTC21B, ENSG00000283657, DHRS9, FASTKD1, MYO3B, MYO3B-AS1,
ENSG00000234350, TLK1, SLC25A12, ENSG00000213148, SP3, ENSG00000289296, WIPF1, CHRNA1, ATP5MC3, LINC01116, LINC01117, HNRNPA3, AC079305.3, MIR4444-1, PRKRA, ENSG00000237298, CWC22, MIR4437, ENSG00000289389, ITGA4, CERKL, NUP35, ZNF804A, LOC105373780, ITGAV,
MIR1245A, MIR1245B, MFSD6, NEMP2, NEMP2-DT, GLS, AC005540.1, ENSG00000233766, PGAP1, ANKRD44, ENSG00000225979, HSPE1, HSPD1, HSPE1-MOB4, FTCDNL1, KCTD18, SGO2, BZW1, BZW1-AS1, CFLAR, CFLAR-AS1, CASP8, STRADB, TRAK2, MPP4,
CD28, NRP2, ENSG00000227946, NDUFS1, EEF1B2, AC008269.1, SAILR, CCNYL1, PLEKHM3, RPL9P14, LOC105373854, ENSG00000234281, CPS1, LANCL1, XRCC5, SMARCAL1, ENSG00000235042, RPL37A, RPL37A-DT, ENSG00000233143, TNS1, CXCR2, ARPC2, GPBAR1, TMBIM1,
TTLL4, CNPPD1, ENSG00000290093, TUBA4A, TUBA4B, MIR153-1, STK11IP, GAPDHP49, CUL3, DOCK10, RHBDD1, ENSG00000290097, SP110, SP140, SP140L, SP100, LINC01907, CAB39, ITM2C, GPR55, AC012507.3, COPS7B, RNU6-107P, GIGYF2, INPP5D,
PPFIA1P1, LOC101927896, AC112721.2, ESPNL, CAPN10, CAPN10-DT, PASK, PPP1R7, HDLBP, SEPTIN2, TRIB3, SCRT2, ENSG00000270299, FAM110A, SIRPB2, SIRPB1, ENSG00000260861, ENSG00000234282, STK35, PCED1A, VPS16, ITPA, ENSG00000289494, PANK2, ENSG00000229539,
RASSF2, AL121890.3, TRMT6, MCM8, ENSG00000286235, PLCB1-IT1, SPTLC3, TASP1, MACROD2, BFSP1, SNORD17, SNX5, MGME1, AL136090.1, RN7SL690P, ENSG00000234104, XRN2, AL117332.1, CD93, CST9LP2, LOC124904965, ENSG00000286117, DEFB124, ENSG00000224452, KIF3B,
ENSG00000287850, ASXL1, NOL4L, C20orf203, E2F1, PXMP4, AL035458.2, AHCY, ITCH, ENSG00000289720, ENSG00000230155, ENSG00000234274, DLGAP4, TGIF2, DLGAP4-AS1, TGIF2-RAB5IF, RAB5IF, SNORA71E, PPP1R16B, RN7SL116P, DHX35, ENSG00000261431, AL023803.3, ZHX3, LPIN3,
ENSG00000233711, YWHAB, AL008725.1, STK4, STK4-DT, PIGT, WFDC10A, DNTTIP1, WFDC3, ENSG00000235525, EYA2, EYA2-AS1, LOC101927377, ENSG00000289329, ZMYND8, ENSG00000289848, NCOA3, CSE1L, CSE1L-DT, STAU1, RNU6-919P, SNAI1, ENSG00000231265, LINC01270, PTPN1,
RIPOR3-AS1, DPM1, MOCS3, ZFP64, LINC01524, RPL36P1, ENSG00000231703, AC006076.1, ENSG00000241721, ENSG00000236352, PFDN4, ENSG00000124224, CTSZ, PTK6, AL121845.4, TPD52L2, ENSG00000268858, MIR6813, OPRL1, RGS19, SAMSN1, LOC105372738, AJ009632.2, USP25, C21orf91,
CHODL, ENSG00000229289, ENSG00000223488, LINC00158, MIR155HG, MIR155, AP001596.1, HEMK2, LTN1, USP16, AF129075.2, KRTAP20-4, AP000255.1, ENSG00000237138, URB1, ENSG00000256073, SYNJ1, PAXBP1-AS1, IFNAR2, ENSG00000223799, IL10RB, IFNAR1, ENSG00000289238, ITSN1, CRYZL1,
ENSG00000237945, ENSG00000249209, AP000317.1, RCAN1, ENSG00000288711, LINC01426, ENSG00000159216, MORC3, AP000692.2, ENSG00000233818, RNA5SP491, HLCS, DSCR9, DYRK1A, ETS2, ENSG00000235888, MX2, MX1, UMODL1, ABCG1, LINC01668, WDR4, PKNOX1, PDXK, TRAPPC10,
ITGB2, ITGB2-AS1, MIR6815, MCM3AP, ADA2, AC016026.2, PEX26, AC016027.1, ENSG00000288683, UFD1, CDC45, RPL8P5, COMT, TXNRD2, TRMT2A, RANBP1, LINC00896, MED15, YDJC, CCDC116, PPIL2, PPM1F, IGLVI-70, IGLV4-69, ENSG00000253794,
PRAMENP, ENSG00000253874, IGLVI-63, IGLV8-61, IGLV4-60, ENSG00000227710, IGLV6-57, IGLV11-55, IGLV10-54, IGLV9-49, IGLV5-48, ENSG00000237428, ENSG00000253822, IGLV2-23, ENSG00000254240, IGLV3-19, ENSG00000253590, IGLV3-12, ENSG00000231392, IGLV3-10, IGLV3-7, IGLV3-6, ENSG00000226420, ENSG00000253234, IGLV4-3,
ENSG00000211673, IGLJ7, IGLC7, LOC124905170, RSPH14, MYO18B, SEZ6L, LOC105372971, ASPHD2, HPS4, HSCB, CHEK2, Z93930.3, AP1B1, ENSG00000290778, ENSG00000279699, PES1, ENSG00000237977, MORC2-AS1, LIMK2, RNU6-1128P, EIF4ENIF1, AL096701.4, SFI1, PISD,
PRR14L, DEPDC5, ENSG00000230866, LINC01399, Z82244.1, AL022334.2, APOL3, MYH9, EIF3D, AL022313.3, CSF2RB, TMPRSS6, C1QTNF6, RAC2, CYTH4, MFNG, GGA1, SH3BP1, ENSG00000285304, LGALS1, MAFF, PLA2G6, APOBEC3B, APOBEC3D, CBX7,
MGAT3, GRAP2, ADSL, ENSG00000284431, ENSG00000272834, MRTFA, ENSG00000289292, EP300, MIR1281, ENSG00000235513, ZC3H7B, SNU13, CENPM, NAGA, Z99716.2, LOC101927344, RRP7A, CYB5R3, TTLL1, RPS25P10, PARVB, PARVG, AL008718.2, SIRAL2, LOC730668,
TBC1D22A, LINC01310, TRABD, AL022328.3, ENSG00000273272, ENSG00000289947, ENSG00000251322, CNTN4, ENSG00000253049, EGOT, LOC124906209, BHLHE40, EDEM1, AC026202.2, AC026202.3, GRM7-AS3, AC037193.1, THUMPD3, AC026191.1, MTMR14, TADA3, ARPC4, ARPC4-TTLL3, EMC3, ENSG00000180385,
ENSG00000291224, FANCD2, ENSG00000291078, BRK1, GHRL, ATP2B2-IT1, LOC102723663, RPL13AP27, VGLL4, ENSG00000288952, LINC02022, IQSEC1, ENSG00000228242, ENSG00000290044, MRPS25, EAF1, METTL6, ENSG00000249786, ANKRD28, RFTN1, AC091493.1, PLCL2, ENSG00000228956, RAB5A, EFHB,
SGO1, ENSG00000231304, ZNF385D, UBE2E2, C11orf98P3, UBE2E1, ENSG00000223791, RPL15, NKIRAS1, NPM1P23, TOP2B, MIR4442, EOMES, CMC1, AZI2, ZCWPW2, ENSG00000283563, RBMS3, RBMS3-AS3, LOC124900559, CNOT10, GLB1, TMPPE, UBP1, ARPP21,
LRRFIP2, ENSG00000290046, MIR26A1, MYD88, OXSR1, EXOG, GORASP1, TTC21A, AC092053.6, CX3CR1, ENSG00000223797, ENSG00000289169, LOC105377043, MRPS31P1, ULK4, TRAK1, RPL7AP83, VIPR1, SEC22C, NKTR, ZBTB47, CCDC13, ANO10, C3orf86P, ZNF852,
KIF15, ZDHHC3, ENSG00000252410, LIMD1, RN7SL145P, FYCO1, ENSG00000288717, CCRL2, CCR5AS, LRRC2, ENSG00000280173, PTPN23, PTPN23-DT, CAMP, NME6, ENSG00000289043, TREX1, ARIH2, ARIH2OS, NDUFAF3, DALRD3, MIR425, MIR191, USP4, GMPPB,
CAMKV, GNAI2, MIR5787, TUSC2, DCAF1, IQCF2, TLR9, TWF2, GLYCTK, PPP2R5CP, SNORD19, SNORD19B, ITIH1, PRKCD, CACNA1D, CHDH, IL17RB, SELENOK, ENSG00000289063, IL17RD, DNAH12, AC137936.1, ENSG00000283511, DNASE1L3, AC138057.1,
SNRPB2P1, ENSG00000224479, ATXN7, SCAANT1, MITF, SAMMSON, FOXP1, LOC105377155, LINC00877, SHQ1, AC108752.1, AC108690.1, CHMP2B, MIR4795, CGGBP1, ZNF654, LOC128031834, C3orf38, PROS1, ENSG00000244653, FILIP1L, TBC1D23, AC129803.1, NIT2, TMEM45A,
TFG, SENP7, PCNP, ZBTB11, ZBTB11-AS1, RPL24, ENSG00000244119, CEP97, NXPE3, NFKBIZ, RDUR, LINC00636, LINC01215, HHLA2, MYH15, CIP2A, DZIP3, TMPRSS7, GCSAM, TBILA, BTLA, CD200R1L, USF3, ATP6V1A, NAA50,
AC108693.2, GRAMD1C, AC093010.2, ZBTB20, ARHGAP31, RPS26P21, ARHGAP31-AS1, TMEM39A, ADPRH, ENSG00000272967, GSK3B, GSK3B-DT, MIR198, HGD, RNU4-62P, RN7SL172P, HCLS1, GOLGB1, ENSG00000288868, CD86, WDR5B, WDR5B-DT, SEMA5B, ENO1P3, MUC13,
ZNF148, ENSG00000289324, OSBPL11, PLXNA1, RNA5SP139, RAB7A, ENSG00000290242, AC108673.2, MBD4, IFT122, LOC124906340, ATP2C1, ASTE1, NEK11, ACP3, DNAJC13, CDV3, ANAPC13, CEP63, ENSG00000288700, MSL2, ENSG00000214283, AC010181.2, TRIM42, AC018450.1,
DIPK2A, PLSCR1, RNF13, AC117386.2, SERP1, EIF2A, LOC101928105, P2RY14, ENSG00000289315, MBNL1, MBNL1-AS1, ENSG00000289885, AC117394.2, DHX36, PLCH1, TIPARP, LINC00886, LEKR1, KPNA4, KRT8P12, PDCD10, SERPINI1, AC026353.1, GOLIM4, AC069243.1,
TERC, Telomerase-vert, ENSG00000244039, SKIL, TNFSF10, NCEH1, AC108667.2, ENSG00000225552, ZMAT3, PIK3CA-DT, PIK3CA, ENSG00000240429, TTC14, TTC14-DT, DCUN1D1, ENSG00000243368, MCCC1, LAMP3, KLHL6, AP2M1, CAMK2N2, FAM131A, MAGEF1, LOC107986163, AC107294.1,
AC107294.3, VPS8, ETV5, DGKG, RTP4, LPP, LPP-AS2, TPRG1, ENSG00000234076, ENSG00000238077, TMEM207, LINC02013, GP5, XXYLT1-AS2, RN7SL36P, RNU6ATAC24P, LINC00885, ENSG00000289219, RNF168, PAK2, NCBP2-AS1, MIR4797, LRCH3, AC055764.2, TMEM175,
GAK, RNF4, ENSG00000249673, MSANTD1, STX18, STX18-AS1, MRFAP1L1, ENSG00000287331, GRPEL1, SH3TC1, HTRA3, ACOX3, SLC2A9-AS1, CLNK, ENSG00000249334, KLF17P2, ZBED11, ENSG00000288606, AC104656.1, ENSG00000251638, PI4K2B, SEPSECS, ENSG00000281501, ARAP2-AS1, AC027607.1,
TLR10, TLR6, TMEM156, ENSG00000224097, N4BP2, ENSG00000205794, LOC124900183, RNU7-74P, RBM47, TMEM33, ENSG00000249771, ENSG00000285454, LOC105374428, ATP8A1, ENSG00000260519, FRYL, SNORA26, DANCR, LOC107986281, MIR4449, TMEM165, SRD5A3-AS1, STAP1, ENSG00000251489, GRSF1,
MOB1B, MOB1B-AS1, SLC4A4, AREG, BTC, ENSG00000250315, PPEF2, NAAA, CXCL10, CCNI, ENSG00000289496, MRPL1, LOC101928893, SEC31A, THAP9, THAP9-AS1, ENSG00000250677, HPSE, ARHGAP24, MAPK10, SPP1, RNU6-112P, RAP1GDS1, ENSG00000214559, ENSG00000289532,
METAP1, ADH6, MTTP, TRMT10A, DAPP1, PPP3CA, BANK1, NFKB1, AF213884.3, ENSG00000224207, MANBA, UBE2D3, AC096577.1, TET2, RNU6-553P, GSTCD, INTS12, ENSG00000250740, TBCK, AIMP1, SEC24B, SEC24B-AS1, ENSG00000288685, TIFA, ZGRF1,
ANK2, CAMK2D, UGT8, ENSG00000291201, EXOSC9, ENSG00000250322, LINC01091, AC108075.1, PLK4, PGRMC2, LINC03140, C4orf33, NOCT, ELF2, ENSG00000145391, AC112236.2, SCOC, ENSG00000196951, CLGN, ELMOD2, GAB1, TMEM184C, ENSG00000251298, RPS3A, FHIP1A-DT,
LOC102724700, LINC02273, FBXW7, MIR4453HG, MIR4453, TMEM154, ARFIP1, TIGD4, TRIM2, ENSG00000288637, TMEM131L, DCHS2, MAP9, TMEM144, RAPGEF2, ENSG00000250488, TMA16, ENSG00000251162, APELA, KLHL2, DDX60L, RNU6-1336P, RPL9P16, PALLD, CBR4,
ENSG00000251445, CLCN3, GALNT7, GALNT7-DT, FBXO8, CEP44, MIR4276, MARK2P4, WDR17, SPATA4, SPCS3, SPCS3-AS1, ENSG00000289149, AGA, CDKN2AIP, ING2, ING2-DT, LINC02363, IRF2, AC099343.2, IRF2-DT, AC099343.4, ACSL1, MIR3945HG, MIR4455,
ENSG00000248925, PDCD6, PDCD6-AHRR, LOC124900931, AC010451.3, RN7SKP73, ICE1-DT, AC091932.1, ENSG00000248537, CCT5, ATPSCKMT, MARCHF6, MARCHF6-DT, ENSG00000279450, DAP, DAP-DT, OTULIN, OTULIN-DT, LINC02217, LINC02241, TRPC6P9, SUB1, ENSG00000250767, TTC23L, TTC23L-AS1,
RAD1, BRIX1, SKP2, LMBRD2, SLC1A3-AS1, NUP155, ENSG00000250455, PRKAA1, ENSG00000288911, RPL37, OXCT1, AC008875.1, HMGCS1, PELO-AS1, ITGA2, ITGA2-AS1, LINC02105, SLC38A9, AC008940.1, SETD9, GPBP1, LNCBRM, AC008786.1, GAPT, SMIM15,
ENSG00000251279, ZSWIM6, ENSG00000288936, LOC105378998, HTR1A, ENSG00000250313, MAST4, CD180, LINC02997, PIK3R1, AC093523.1, ENSG00000249352, SLC30A5, TNPO1, ENSG00000249085, FCHO2, ENSG00000272081, LOC101060067, BTF3, ENSG00000272525, LINC02122, ENSG00000288883, HEXB, ENC1, POC5,
IQGAP2, IQGAP2-AS1, F2R, ENSG00000225407, S100Z, ENSG00000249372, SCAMP1, SCAMP1-AS1, ARSB, HOMER1, TENT2, ZFYVE16, ENSG00000289317, ENSG00000251001, ENSG00000249664, ENSG00000245526, MEF2C-AS1, ENSG00000250437, LYSMD3, AC123595.1, AC123595.2, LUCAT1, ARRDC3-AS1, RHOBTB3, AC008840.1,
AC104123.1, CAST, ERAP2, AC009126.1, LNPEP, RIOK2, AC008883.3, RN7SKP62, GIN1, PPIP5K2, MAN2A1, ENSG00000271849, AC010468.2, HMGN1P13, ENSG00000251099, ENSG00000224032, SNORA13, EPB41L4A, REEP5, DCP2, PGGT1B, AC008494.3, TICAM2, ENSG00000249249, ATG12,
AP3S1, COMMD10, ENSG00000271918, TNFAIP8, SRFBP1, LINC02201, CSNK1G3, ZNF608, GRAMD2B, ENSG00000250602, C5orf63, ENSG00000279446, ENSG00000290020, RAPGEF6, ENSG00000234758, MEIKIN, LINC02863, IRF1, SEPTIN8, CDKL3, SEC24A, SAR1B, LECT2, VTRNA2-1, Vault-3,
HNRNPA0, FAM13B, ENSG00000246323, CDC25C, ENSG00000120709, ETF1, ENSG00000289155, HSPA9, RNU6-572P, ENSG00000280987, PAIP2, ENSG00000254363, SRA1, IK, NDUFA2, MIR3655, TAF7, ENSG00000288095, PCDHGC3, DIAPH1, ENSG00000228737, ARAP3, DELE1, RNF14, NR3C1,
LARS1, ENSG00000250346, FBXO38, ENSG00000247199, ADRB2, CSNK1A1, RNU6-588P, SLC26A2, CD74, SYNPO-AS2, TNIP1, ENSG00000289970, ANXA6, AC008641.1, CCDC69, GM2A, RNA5SP198, ENSG00000286749, SAP30L, SAP30L-AS1, CNOT8, FAXDC2, HAVCR2, CYFIP2, CLINT1,
ENSG00000253422, UBLCP1, ENSG00000288764, IL12B, ENSG00000249738, TTC1, C1QTNF2, MIR3142HG, GABRB2, CCNG1, ENSG00000254186, HMMR, NUDCD2, MAT2B, LOC124901131, DOCK2, ENSG00000253269, LINC01366, ENSG00000253348, LOC105377730, AC110011.1, ATP6V0E1, BOD1, ENSG00000253428, LINC01484,
CPEB4, CLTB, RNF44, RN7SL684P, LMAN2, RGS14, PRR7, ENSG00000246334, ENSG00000248996, DOK3, PROP1, N4BP3, ENSG00000253144, RUFY1, HNRNPH1, CANX, TRIM41, SNORD96A, ENSG00000285578, EXOC2, ENSG00000271727, MIR4645, ENSG00000230438, ENSG00000232999, ENSG00000271361,
ENSG00000288612, LINC02525, FAM50B, LY86, AL136361.1, LOC105374901, AL158817.1, SNRNP48, BLOC1S5, BLOC1S5-TXNDC5, SLC35B3, ENSG00000285219, ENSG00000183674, ENSG00000229401, ENSG00000238076, GCNT2, GCNT2P1, MAK, SMIM13, NEDD9, THAP12P5, LOC124900221, AL022724.3, EDN1, PHACTR1,
LOC100130357, RANBP9, RNU6-1114P, NUP153, ENSG00000272269, KIF13A, TPMT, KDM1B, RNF144B, LNC-LBCS, AL022726.1, E2F3, TDP2, ACOT13, C6orf62, LINC02828, ENSG00000288851, RIPOR2, AL133268.2, AL133268.4, CMAHP, CARMIL1, TRIM38, LINC02980, H3C1,
H4C1, H2BC6, ENSG00000283064, RPS10P1, ENSG00000290055, ABT1, H4C9, ENSG00000290032, H2BC12, ENSG00000290009, LINC01012, H2BC16P, H2AC16, AL121944.1, AL358933.1, ZSCAN16-AS1, NKAPL, HMGA1, ENSG00000288879, ANKS1A, TCP11, CPNE5, PI16, FGD2, ZFAND3,
ZFAND3-DT, DAAM2-AS1, TUBBP9, RNU6-643P, PRICKLE4, GUCA1B, TBCC, CNPY3, ENSG00000287825, PEX6, CUL7, ENSG00000245261, CRIP3, ENSG00000219222, ZNF318, ENSG00000287055, MAD2L1BP, EXOSC8P1, SCIRT, SLC29A1, SLC35B2, NFKBIE, CDC5L, SUPT3H, CLIC5,
CD2AP, ENSG00000270761, ENSG00000218143, NPM1P36, DST, PRIM2, KHDRBS2, ENSG00000218617, LMBRD1, COL9A1, KHDC1, KHDC1-AS1, ENSG00000243501, SLC17A5, CDC50A, TMEM30A-DT, ENSG00000285401, IBTK, DOP1A, SYNCRIP, ENSG00000271793, RN7SKP209, AKIRIN2, ENSG00000234426, LYRM2,
ENSG00000289988, MAP3K7, PNISR, ENSG00000228506, TSTD3P, ENSG00000284999, PRDM1, ATG5, SEC63, ENSG00000272476, RNY3P11, MICAL1, FIG4, AK9, ENSG00000289925, MROCKI, HDAC2, ENSG00000228624, DSE, TRAPPC3L, CALHM5, ZUP1, LOC107986524, HDDC2, ECHDC1,
LAMA2, ARHGAP18, SAMD3, STX7, VNN1, VNN2, SLC18B1, ENSG00000290029, LOC124901407, MAP7, ENSG00000286646, HEBP2, ENSG00000215878, MIR3145, ABRACL, AL031772.1, LOC102723690, ENSG00000272446, VTA1, NMBR, PLAGL1, ENSG00000219487, AL031056.2, ZC3H12D, PPIL4,
PCMT1, LRP11-AS1, RAET1K, PLEKHG1, AL450344.3, ZBTB2, ESR1, AL356311.1, AL078582.2, AL080276.2, IPCEF1, RPL31P29, TFB1M, AL391863.1, SYTL3, EZR, AL627422.2, TAGAP, ENSG00000288845, RPL21P69, ACAT2, SOD2-OT1, SOD2, MRPL18, TCP1,
ENSG00000220913, AGPAT4, ENSG00000270419, QKI, SFT2D1, LOC100289495, RNASET2, ENSG00000249141, GPR31, LOC100422263, TBP, AC147651.3, ZFAND2A, ZFAND2A-DT, INTS1, SNX8, LFNG, BRAT1, CARD11, TNRC18, ACTB, RNF216-IT1, KDELR2, DAGLB, INTS15,
ZNF316, MACC1, GIRGL, ENSG00000179460, RN7SL542P, IGF2BP3, CCDC126, ENSG00000227436, PALS2, SPMIP4, ENSG00000289053, SNX10, LINC02981, HOXA1, HOTAIRM1, ENSG00000276528, HOXA7, AC004080.4, ENSG00000243766, ENSG00000276609, ENSG00000277469, ENSG00000278708, TAX1BP1, TAX1BP1-AS1, CREB5,
ENSG00000235669, ENSG00000227014, FKBP14, PLEKHA8, ENSG00000283618, LINC01176, GARS1, ENSG00000196295, ENSG00000290103, LSM5, KBTBD2, ENSG00000224946, HERPUD2, HERPUD2-AS1, EEPD1, MATCAP2, AOAH-IT1, AOAH, ENSG00000290087, ELMO1, LOC124900242, GPR141, ENSG00000290149, STARD3NL, TRGVB,
ENSG00000188185, MPLKIP, SUGCT, INHBA, GLI3, COA1, DBNL, ENSG00000288746, MIR6838, NUDCD3, PPIA, MIR4657, PURB, AC004854.2, MYO1G, SNHG15, SNORA9, CCM2, AC073325.1, AC004870.4, TNS3, UPP1, AC020743.2, AC020743.3, IKZF1,
FIGNL1, ENSG00000290114, VOPP1, AC099681.3, CHCHD2, BNIP3P11, ASL, CRCP, ENSG00000290090, RABGEF1P1, ENSG00000289015, RABGEF1, AC027644.3, TMEM248, AUTS2, ABHD11, LIMK1, HIP1, STYXL1, MDH2, YWHAG, FGL2, PTPN12, PHTF2, GNAT3,
CD36, SEMA3C, HGF, DMTF1, DMTF1-AS1, TMEM243, ABCB4, LOC124900238, ENSG00000225701, ENSG00000228928, ENSG00000280440, ENSG00000105793, CDK14, AC002456.1, MTERF1, LOC112267986, GATAD1, TMBIM7P, AC000065.2, ENSG00000234695, RN7SKP129, ENSG00000231153, ENSG00000271159, PON2, LOC107986822,
ENSG00000231170, SLC25A13, LMTK2, ARPC1B, ZNF789, ZNF394, ZKSCAN5, ZNF655, ENSG00000272647, OR2AE1, MCM7, AP4M1, MBLAC1, AC073842.2, TRAPPC14, GAL3ST4, ENSG00000289690, ENSG00000289691, ZCWPW1, MEPCE, TSC22D4, PCOLCE-AS1, GNB2, SRRT, RN7SL549P,
MUC12-AS1, PLOD3, ZNHIT1, SH2B2, PRKRIP1, FBXL13, ARMC10, LHFPL3-AS1, ENSG00000228393, ATXN7L1, ENSG00000280439, CTB-30L5.1, AC004917.1, PIK3CG, HBP1, ENSG00000250474, CBLL1, CBLL1-AS1, PNPLA8, DNAJB9, THAP5, IMMP2L, IFRD1, LOC128031837, ENSG00000288640,
TMEM168, LOC107986837, PPP1R3A, FOXP2, AC073626.1, MDFIC, TFEC, AC006159.1, CAPZA2, ENSG00000276100, AC106873.1, ENSG00000004866, ST7-AS2, AC003084.1, LSM8, CPED1, IQUB, ENSG00000186676, RNU7-54P, LOC392787, IRF5, TNPO3, TPI1P2, ENSG00000241102, AHCYL2,
MIR182, LOC105375501, ENSG00000290319, AC084864.1, UBE2H, ENSG00000244036, KLHDC10, CPA4, LINC-PINT, LOC729998, MIR3654, EXOC4, TMEM140, CYREN, AC083862.3, MTPN, LOC124900246, UBN2, RNU6-797P, RNU6-85P, OR9A4, REPIN1, ZNF775, GIMAP6, GIMAP2,
NOS3, SLC4A2, LOC128092247, CHPF2, MIR671, PRKAG2, ENSG00000239911, LOC124901789, LMBR1, AC006357.1, MNX1, PRAG1, BLK, CTSB, ENSG00000255144, PCM1, NAT1, AC103719.1, XPO7, POLR3D, MIR320A, PDLIM2, CCAR2, LOC105379321, CHILL1,
ADAM28, BNIP3L, SDAD1P1, PTK2B, NUGGC, PNOC, AC021678.2, INTS9, HMBOX1, LOC107986935, LINC00589, LINC02099, GTF2E2, GSR, UBXN8, ERLIN2, LOC102723701, PLEKHA2, AP3M2, IKBKB, IKBKB-DT, CHRNA6, FNTA, ENSG00000248347, ENSG00000253817,
ENSG00000253924, LINC00968, RPL37P6, RAB2A, ENSG00000251396, YTHDF3, ENSG00000270673, AC012535.1, LOC105375878, PDE7A, ENSG00000272192, VCPIP1, C8orf44-SGK3, SGK3, ENSG00000245910, RN7SKP29, SLCO5A1, SLCO5A1-AS1, TRAM1, LACTB2-AS1, ENSG00000253784, RDH10, RPL7, LY96, LOC105375903,
PEX2, ENSG00000288756, ZC2HC1A, ENSG00000286675, IL7, ENSG00000285744, LOC105375924, LOC100420845, LRRCC1, E2F5, ENSG00000258256, CA13, CA1, PARAIL, OSGIN2, ENSG00000253394, CDH17, GEM, FSBP, VIRMA, VIRMA-DT, DPY19L4, NDUFAF6, CFAP418, MTERF3,
PTDSS1, CPQ, NIPAL2, SPAG1, PABPC1, YWHAZ, ENSG00000202360, RRM2B, ENSG00000246263, KLF10, LOC101927245, ENSG00000253669, AZIN1, ENSG00000253320, ENSG00000289653, RPL5P24, SLC25A32, DCAF13, AC012213.4, DCSTAMP, OXR1, TRHR, NUDCD1, ENY2, EBAG9,
EBAG9UORF, LOC105375713, ENSG00000225885, CYCSP23, AC068413.1, AC016405.1, SACK1A, SACK1A-AS1, C8orf76, RNU6-628P, ATAD2, FAM91A1, FER1L6-AS1, AC100871.2, ENSG00000250727, LOC101927588, TMEM65, TYW2, NDUFB9, TATDN1, LOC105375743, SQLE, SQLE-DT, TRIB1, ENSG00000253438,
AC018714.2, CASC8, MYC, MIR1207, PVT1, MIR1208, AC100822.1, CYRIB, ENSG00000253720, MIR5194, LOC124902027, ENSG00000258417, AF228727.1, TMEM71, MIR7848, ENSG00000289316, ST3GAL1, ENSG00000261220, ENSG00000289050, LOC101927822, AC105180.1, ZFAT, AC083843.2, ENSG00000289405, AC103764.1,
LINC01591, TRAPPC9, CHRAC1, ENSG00000254197, LY6K, SPATC1, CPSF1, AC233992.3, COMMD5, ZNF16, ZNF252P-AS1, ZNF252P, DOCK8, AL158832.1, KANK1-AS1, SMARCA2, RN7SL592P, PUM3, ENSG00000289552, PLPP6, CDC37L1, CDC37L1-DT, JAK2, CD274, PDCD1LG2,
RIC1, INCR1, UHRF2, LINC02851, AL513412.1, AL161443.1, NFIB-AS1, CDCA4P1, ZDHHC21, DENND4C, RPS6, KLHL9, CAAP1, C9orf72, ENSG00000214020, ENSG00000225347, AQP3, NOL6, UBE2R2, UBAP1, DNAI1, FAM219A, ATOSB, CREB3, TLN1,
MIR6853, AL133410.2, AL133410.1, OR13C6P, CLTA, PAX5, ENSG00000125385, LINC01627, TOMM5, ENSG00000256966, SLC25A51, ENSG00000291061, ENSG00000234680, LINC01506, PIP5K1B, SMC5, ENSG00000268364, ENSG00000289159, LINC01504, NMRK1, OSTF1, TLE4, ENSG00000235298, HNRNPK, RMI1,
ENSG00000213711, MIR4289, SYK, SPTLC1, CENPP, NOL8, BICD2, ZNF484, FGD3, LOC101927993, FAM120AOS, ENSG00000289031, PHF2, MIRLET7F1, MIRLET7A1, AOPEP, AL157936.1, AL161729.2, PTCH1, AL161729.1, ERCC6L2-AS1, ERCC6L2, ZNF782, TDRD7, AL512590.3,
TMOD1, TRMO, AL499604.1, ANP32B, AL354726.1, NANS, ZNF189, MRPL50, ALDOB, RNF20, PGAP4, TAL2, RPL21P87, PALM2AKAP2, TXN, SHOC1, ENSG00000259953, PTBP3, INIP, PRPF4, CDC26, WDR31, RGS3, AL162727.1, AL138895.1,
ENSG00000274919, TNC, ASTN2-AS1, TLR4, ENSG00000285082, PHF19, TRAF1, CNTRL, GSN, AL513122.2, RN7SL187P, TTLL11, PTGS1, ZBTB6, OLFML2A, RPL35, ARPC5L, GAPVD1, LRSAM1, RPL12, PTRH1, SH2D3C, CDK9, MIR3960, MIR2861,
ST6GALNAC4, SLC25A25, NAIF1, AL360268.1, CIZ1, GOLGA2, SWI5, URM1, GLE1, DYNC2I2, LRRC8A, KYAT1, ENSG00000204055, TOR1B, ENSG00000224988, MIR6856, ABL1, ENSG00000289000, RN7SL328P, SPACA9, TSC1, RALGDS, BRD3OS, BRD3, LOC105376314,
TMEM250, PMPCA, ENTR1, LINC02908, FUT7, MAN1B1, MAN1B1-DT, TPRN, NRARP, MIR602, MT-ND3, MT-ND4, MT-TG, MT-TR, MT-ND4L, MT-TH, MT-TS2, MT-ND5, MT-TL2, STS, PUDP, MIR4767, MSL3, ENSG00000282840, TLR7,
ENSG00000288817, CLTRN, ENSG00000285602, CA5BP1, ZRSR2, AP1S2, RPS6KA3, PHEX, ACOT9, ENSG00000289472, MAGEB2, MAGEB1, ENSG00000277876, CYBB, RPS11P7, BCOR, MED14, ENSG00000234636, DDX3X, GPR82, KRABD4, ZNF674, ENSG00000270499, CHST7, RP2,
ZNF41, ENSG00000196741, ENSG00000235636, CFP, ZNF81, ZNF182, SPACA5, WDR13, PQBP1, TIMM17B, SLC35A2, PIM2, MIR532, MIR188, MIR502, ENSG00000270497, APEX2, ARHGEF9, LOC128031833, MIR223, HEPH, ENSG00000235382, KIF4A, PDZD11, LOC107985688,
CXCR3, NHSL2, RPS4X, JPX, ENSG00000274430, ENSG00000276784, UPRT, ABCB7, ATRX, ATP7A, ENSG00000248503, SH3BGRL, HMGN5, AL022151.1, DIAPH2-AS1, SRPX2, TMEM35A, BTK, RPL36A, RPL36A-HNRNPH2, GLA, HNRNPH2, LOC100420247, MORF4L2, ENSG00000231154,
TSC22D3, ACSL4, SERTM2, ALG13, LHFPL1, ENSG00000220541, ENSG00000241743, WDR44, DOCK11, SOWAHD, RPL39, LOC107985694, RHOXF1-AS1, ZBTB33, CUL4B, MCTS1, ENSG00000237025, XPNPEP2, ELF4, OR5BH1P, FIRRE, PABIR3, F9, LOC100420321, MTM1,
MTMR1, CD99L2, ZFP92, ARHGAP4, FAM3A, IKBKG, CMC4, BRCC3, MTCP1
